# palmoplantar keratoderma and congenital alopecia 1

Organism: Xenopus laevis
Source: Alliance of Genome Resources disease annotations
Evidence codes: IEA electronic annotation

An ectodermal dysplasia characterized by autosomal dominant inheritance of severe hyperkeratosis, congenital alopecia, and in some patients nail anomalies that has material basis in heterozygous mutation in GJA1 on 6q22.31.

Associated genes (2):
- gja1.S (gap junction protein alpha 1 S homeolog): implicated via orthology, IEA based on GJA1 (Hsa)
- gja1.L (gap junction protein alpha 1 L homeolog): implicated via orthology, IEA based on GJA1 (Hsa)

Identifier: DOID:0111244
Synonyms: autosomal dominant palmoplantar hyperkeratosis and congenital alopecia; autosomal dominant palmoplantar keratoderma and congenital alopecia; keratoderma-hypotrichosis-leukonychia totalis syndrome; palmoplantar keratoderma and congenital alopecia, Stevanovic type; PPKCA1; PPK-CA, Stevanovic type
Parent terms: is a physical disorder; is a ectodermal dysplasia; is a Alopecia Congenita Keratosis Palmoplantaris
